# PMC1828869__F2

Organism: Homo sapiens
Source: Harmonizome dataset PFOCR Pathway Figure Associations 2023
Set type: pathway

Regulation of induction and vesicle nucleation (Pathway Figure Optical Character Recognition, )

Genes (7):
- ATG14 (autophagy related 14)
- TSC2 (TSC complex subunit 2)
- PDK1 (pyruvate dehydrogenase kinase 1)
- RHEB (Ras homolog, mTORC1 binding)
- TSC1 (TSC complex subunit 1)
- ATG13 (autophagy related 13)
- PTEN (phosphatase and tensin homolog)

Study: PMC1828869
Link: https://pfocr.wikipathways.org/figures/PMC1828869__F2.html
